Organism: Homo sapiens
Source: Probes & Drugs

Targets (5):
- ITGA5 (integrin subunit alpha 5): biochemical pActivity 9.05; cellular pActivity 7.68
- ITGAV (integrin subunit alpha V): biochemical pActivity 6.21
- ITGB1 (integrin subunit beta 1): biochemical pActivity 9.05; cellular pActivity 7.68
- ITGB3 (integrin subunit beta 3): biochemical pActivity 6.21
- ITGB5 (integrin subunit beta 5): biochemical pActivity 4.91

Compound: PD086104
